Organism: Homo sapiens
Source: LncTarD

Positively regulated targets (1):
- PROX1 (prospero homeobox 1): Urinary bladder cancer, DNA methylation, cell proliferation(+);cell metastasis(+);cell growth(+); PMID 31593555

Regulator (lncRNA or gene): LNMAT2 (long independently transcribed non-coding RNA 858)
